# PMC3412851-pone.0042377.s012.xls-110T Vs 110N down-Unnamed 11

Organism: Homo sapiens
Source: Enrichr library Rummagene signatures
Set type: gene sets mined from supplementary tables of open-access papers
Resource: https://rummagene.com/

Labelled down (1814):
AAAS, AAGAB, AASDH, ABCB1, ABCC6, ABCD3, ABCG4, ABHD15, ABHD17A, ABHD4, ABI2, ABRACL, ACAA1, ACAA2, ACAD11, ACADM, ACAT1, ACMSD, ACOT1, ACOT11, ACOT2, ACP1, ACSF2, ACSM2A, ACSM2B,
ACSM3, ACSM5, ACSS3, ACTN1, ACTR10, ACTR3, ACTR3B, ACY1, ACY3, ADAMTS2, ADAR, ADCK5, ADCY6, ADD3, ADGRL2, ADGRL4, ADI1, ADSS2, AGFG1, AGK, AGTRAP, AGXT2, AIF1L, AIFM1, AIG1,
AIMP2, AK3, AKR1A1, AKR1C1, AKR1C2, AKR1C3, AKR1C4, AKR7A2, AKR7A3, AKR7L, ALAD, ALB, ALDH16A1, ALDH1B1, ALDH2, ALDH3B1, ALDH4A1, ALDH6A1, ALDH7A1, ALDH8A1, ALDOA, ALDOB, ALG2, AMD1, AMN,
AMPD2, AMY1A, AMY1B, AMY1C, AMY2A, AMY2B, ANAPC16, ANAPC5, ANKMY2, ANKRD10, ANKRD2, ANO10, ANTKMT, ANXA1, ANXA2, ANXA2P2, ANXA5, ANXA7, ANXA9, AOPEP, AP1M2, AP2A1, AP3S1, APH1A, APIP,
APLN, APLP2, APOA1, APOA5, APOD, APOE, APOM, APP, AQP1, AQP11, AQP6, ARF1, ARF4, ARG2, ARHGAP12, ARHGAP28, ARHGDIB, ARHGEF1, ARHGEF26, ARHGEF28, ARHGEF3, ARID5B, ARL4D, ARL6IP1, ARL6IP4,
ARL6IP5, ARPC2, ARPC4, ARSA, ASB12, ASB9, ASS1, ATAD3A, ATAD3B, ATAD3C, ATF4, ATF5, ATG4D, ATP1B1, ATP1B3, ATP2A2, ATP2C1, ATP5F1A, ATP5F1C, ATP5IF1, ATP6AP1, ATP6V0B, ATP6V0E2, ATP6V1C2, ATP6V1D,
ATP6V1E1, ATP6V1H, ATPAF1, ATPAF2, ATRAID, ATXN10, ATXN2L, AUH, AUP1, AURKAIP1, AZGP1, AZI2, B3GNT4, BAG1, BAG2, BAG4, BAIAP2, BANF1, BAP1, BAX, BBOF1, BBS2, BCAM, BCKDHB, BCL7B,
BCL7C, BECN1, BEND5, BEX1, BEX2, BEX4, BFSP2, BICDL1, BIN1, BIRC2, BIRC5, BIRC6, BLMH, BLNK, BMF, BMP3, BMS1, BNIP1, BNIP3, BOD1, BOD1L2, BORCS7, BPIFA2, BPNT2, BRD2,
BRMS1, BSPRY, BST1, BTBD1, BTG3, BUD23, BUD31, C1GALT1C1, C1QC, C1QTNF3, C1QTNF6, C1S, C5, C7, C8orf44-SGK3, CA10, CA12, CA2, CADM4, CALD1, CALM3, CALML4, CALU, CAMK2G, CAMTA2,
CAP2, CAPN3, CAPZA2, CARS2, CAST, CASZ1, CAVIN1, CBFB, CBX7, CBY1, CC2D2A, CCDC160, CCDC28A, CCDC50, CCDC91, CCDC92, CCL2, CCL25, CCM2L, CCN2, CCNC, CCNDBP1, CCNI, CCNL1, CCT2,
CCT7, CCT8, CD14, CD164, CD33, CD34, CD46, CD74, CD9, CD99, CDC27, CDC50A, CDH16, CDH23, CDK7, CDK8, CDKN1C, CDS1, CDS2, CELF1, CENATAC, CENPQ, CETN2, CFDP1, CFL1,
CFL2, CFLAR, CGNL1, CGRRF1, CHCHD2, CHCHD2P9, CHDH, CHFR, CHGB, CHMP5, CHRM1, CHUK, CHURC1, CIAO1, CIAO2B, CIAPIN1, CIART, CIBAR1, CIPC, CIRBP, CIRSR, CISD2, CLASP2, CLCN2, CLCN3,
CLCNKA, CLCNKB, CLDN10, CLDN9, CLEC18A, CLEC18B, CLEC18C, CLEC3B, CLHC1, CLN5, CLN6, CLPTM1L, CLTB, CLTRN, CMBL, CMC1, CMC2, CMPK1, CNBP, CNDP2, CNGA1, CNKSR2, CNN1, CNOT1, CNOT11,
CNOT8, COBLL1, COG2, COG5, COL27A1, COL4A1, COL4A3, COL4A5, COL5A2, COL6A1, COL7A1, COLEC11, COMMD10, COMMD2, COMMD3, COMMD7, COMMD8, COMMD9, COPA, COPE, COPG1, COPS5, COPZ1, COQ3, COX7A2L,
CP, CPNE2, CPPED1, CPSF3, CPSF4, CPT1B, CRADD, CREBL2, CREG1, CREM, CRHBP, CRTC2, CRY1, CRYAA, CRYL1, CSAD, CSDC2, CSNK1A1, CSNK1E, CSNK2B, CSPG5, CSRP1, CSTPP1, CTBP2, CTDNEP1,
CTDSP2, CTDSPL, CTNS, CTSA, CTSC, CTSD, CTSF, CTSH, CTSL, CTSV, CTXN3, CUTA, CWC22, CXCL12, CXCR1, CXCR2, CXXC5, CYB5A, CYB5B, CYBA, CYFIP1, CYP17A1, CYP26B1, CYP8B1, CYREN,
CYS1, DAB2, DACH1, DAP3, DAXX, DAZAP1, DAZAP2, DBI, DCAF6, DCAKD, DCN, DCTN2, DCTN6, DCXR, DDHD2, DDOST, DDX1, DDX19B, DDX20, DDX23, DDX24, DDX47, DDX55, DECR1, DEFB1,
DENND11, DENND6B, DEPTOR, DERL2, DGKE, DGLUCY, DHRS11, DHRS4, DHRS4L1, DHRS4L2, DHX57, DIABLO, DIRAS1, DKK1, DLD, DLGAP3, DLK1, DMAC2, DMKN, DMRTA1, DNAAF4, DNAJB9, DNAJC25, DNAJC25-GNG10, DNASE1L3,
DNPEP, DNPH1, DPF2, DPM1, DRAP1, DSTN, DTYMK, DUS4L, DUSP11, DUSP12, DUSP15, DUSP3, DUSP6, DZIP3, EAF2, EAPP, EARS2, EBPL, ECHDC1, ECHS1, EDARADD, EDDM3A, EDDM3B, EDEM2, EEF1AKMT2,
EEF1D, EEF2KMT, EEIG1, EFEMP1, EFHD1, EI24, EIF1AX, EIF1AY, EIF1B, EIF2B1, EIF2B2, EIF3E, EIF3H, EIF3I, EIF3L, EIF3M, EIF4A2, EIF4A3, EIF4ENIF1, EIF4G2, EIF4H, EIF5, EIF5B, ELK3, ELOB,
ELOVL1, ELOVL5, ELP4, EMC2, EMC6, EML2, ENG, ENPEP, ENPP5, ENTR1, EPHA4, EPHX2, EPM2A, EPS8L2, ERBB3, ERG28, ERGIC3, ERICH1, ERICH4, ERMN, ERP27, ERP29, ESAM, ESD, ESPN,
ESRRG, ETAA1, ETFA, ETFBKMT, EVPL, EXOC7, EXOSC6, EZH2, F13A1, F3, FAAH, FABP3, FABP6, FAHD1, FAIM, FAM120A, FAM120B, FAM131B, FAM156A, FAM156B, FAM162A, FAM162B, FAM171A1, FAM174A, FAM181B,
FAM221A, FAM24A, FAM24B, FAM3B, FAM86B1, FAM86B2, FAM89B, FANCL, FASTKD3, FBLN1, FBXL3, FBXO8, FBXW4, FCAMR, FCGR2A, FCGR2B, FCGR2C, FDFT1, FDPS, FEZ2, FGFR1OP2, FGL2, FH, FHIT, FIBCD1,
FIG4, FKBP1B, FLOT2, FMO4, FN1, FNTA, FOLR1, FRA10AC1, FSTL4, FTCD, FTL, FTSJ1, FUCA1, FXYD2, FXYD4, G0S2, G6PC3, GAB2, GAB4, GABARAPL2, GADD45B, GALK1, GALNT12, GART, GAS1,
GATD3, GBE1, GCA, GCLM, GCOM1, GDE1, GDI2, GET1, GFM2, GGACT, GGH, GGNBP2, GHDC, GHITM, GIPC1, GLO1, GLOD4, GLS, GLTP, GLUD1, GLUD2, GLYAT, GMPR, GMPR2, GMPS,
GNA11, GNAI2, GNAQ, GNAS, GNB1, GNG10, GNG12, GNL3L, GNPDA1, GNPDA2, GOLGA4, GOLPH3, GOLT1B, GOSR2, GOT1, GP2, GPAA1, GPBP1, GPHRA, GPHRB, GPM6B, GPN1, GPN3, GPR137, GPR137B,
GPR160, GPR162, GPX1, GPX3, GPX4, GRB2, GRIN2A, GSTA1, GSTA2, GSTA3, GSTA5, GSTK1, GSTM3, GSTM4, GSTO2, GSTP1, GSTZ1, GTF2A2, GTF2F2, GTF2H2, GTF2H2C, GTF2H2C_2, GTF2IRD1, GTPBP8, GUCA2A,
GUCY1B1, GUK1, GYG1, GYPC, H1-10, H4C1, H4C11, H4C12, H4C13, H4C14, H4C15, H4C16, H4C2, H4C3, H4C4, H4C5, H4C6, H4C8, H4C9, H6PD, HABP4, HACD3, HADH, HADHB, HAGH,
HAND1, HAPSTR1, HAT1, HAX1, HBA1, HBA2, HBB, HBD, HCRT, HDAC1, HDAC3, HDAC5, HEATR3, HECTD1, HERPUD1, HEXB, HFM1, HGD, HIBADH, HIBCH, HIF3A, HLTF, HMG20B, HMGB2, HMGCS2,
HNRNPAB, HNRNPC, HNRNPCL1, HNRNPCL2, HNRNPCL4, HNRNPH2, HNRNPK, HNRNPL, HOGA1, HOMER3, HOXB9, HOXD10, HOXD8, HPRT1, HSD11B2, HSD17B11, HSD17B14, HSD17B4, HSF4, HSP90AA1, HSP90AA4P, HSP90AB1, HSP90AB3P, HSPA2, HSPA5,
HSPA8, HSPB1, HTATIP2, HTATSF1, HYKK, IARS2, ID1, IDH2, IDH3A, IFNGR1, IFRD1, IFT122, IFT20, IFT22, IFT52, IFT57, IGFBP2, IGFBP4, IGFBP5, IGFBP6, IGLL1, IGLL5, IKZF2, IKZF4, IL17RC,
IL18BP, IL33R, IL6, ILF2, ILF3, ILK, ILKAP, IMMP2L, IMMT, IMPACT, INO80C, INTS10, INTS13, INTS3, IP6K2, IQCK, IRF9, ISCU, ISOC2, ITFG1, ITFG2, ITGB3, ITM2A, ITM2B, ITPA,
ITPRIPL1, JKAMP, JMY, JUP, KANSL1, KANSL3, KAT2B, KATNA1, KCMF1, KCNH2, KCNH6, KCNJ15, KCNK13, KCNK15, KDM2B, KDM6B, KDSR, KHK, KIF2A, KIFBP, KLC1, KLF2, KLHDC3, KLHL27, KLK10,
KRCC1, KREMEN1, KRT78, KRTAP10-1, KRTAP10-10, KRTAP10-11, KRTAP10-12, KRTAP10-2, KRTAP10-3, KRTAP10-4, KRTAP10-5, KRTAP10-6, KRTAP10-8, KRTAP10-9, KXD1, LACTB, LACTB2, LAMTOR3, LAMTOR5, LAPTM4A, LAPTM4B, LARP6, LDB2, LDHB, LEMD2,
LEPROT, LGALS3BP, LGMN, LILRA1, LILRA2, LILRA3, LILRA4, LILRA6, LILRB1, LILRB2, LILRB5, LIME1, LIN52, LLGL2, LMBRD1, LMLN, LMO4, LRP11, LRPPRC, LRRC1, LRRC42, LSM1, LSM12, LSM14A, LSM4,
LSM6, LUC7L3, LY6E, LYSET, LZTFL1, MACROD1, MAF, MAL, MAMSTR, MANBA, MAP2K1, MAP3K7, MAP4K4, MAP6, MAPK4, MAPK8, MAPK8IP2, MARCHF5, MASP1, MAST3, MAT2B, MAX, MB, MBIP, MCAT,
MCCC1, MCOLN3, MCRIP1, MCRS1, MDH2, MDM2, ME2, MED10, MED17, MED22, MED30, MED6, MEIS2, MELK, MEPCE, MESD, METAP1, METAP2, METTL9, MFAP3L, MFGE8, MGLL, MGME1, MGP, MICU1,
MICU2, MINDY1, MINDY3, MIPEP, MKKS, MKNK2, MKRN2, MLF2, MLLT10, MLST8, MLX, MMAB, MMADHC, MMP7, MMUT, MNAT1, MNDA, MNMIP1, MOB4, MORF4L2, MORN4, MOXD1, MPC1, MPC2, MPDU1,
MPP1, MPPE1, MPRIP, MPZL3, MRFAP1, MRFAP1L1, MRPL11, MRPL24, MRPL3, MRPL45, MRPL47, MRPS16, MRPS18B, MRPS25, MRPS35, MRPS5, MRPS7, MRPS9, MSI2, MSLN, MSRA, MST1, MST1L, MT1X, MT2A,
MTARC2, MTCH2, MTERF1, MTERF4, MTF2, MTFR1, MTG2, MTHFD1, MTHFS, MTMR14, MTRR, MTSS1, MTURN, MTX2, MYL12A, MYL12B, MYL3, MYL9, MYLK, MYO6, MYO9A, MYOF, MYZAP, MZT1, NAA20,
NAA35, NAA40, NAAA, NABP2, NAE1, NAMPT, NAPRT, NAPSA, NARS1, NBN, NCAPD2, NCKAP1, NCOA1, NCOR1, NDFIP1, NDFIP2, NDOR1, NDRG1, NDUFA10, NDUFAF3, NDUFS2, NECAB2, NECAB3, NECTIN3, NEFH,
NEU1, NF1, NFATC4, NFX1, NFYC, NGRN, NHERF2, NHLRC4, NIPSNAP3A, NIPSNAP3B, NIT2, NLRP9, NME3, NOL6, NOSIP, NOSTRIN, NOX4, NPB, NPC2, NPL, NPRL2, NPY2R, NQO2, NR2C1, NR2F1,
NR2F2, NR3C2, NRDC, NREP, NRG1, NSFL1C, NSUN5, NSUN5P2, NSUN7, NTAN1, NTAQ1, NTMT1, NTRK2, NUBP2, NUDT9, NUMB, NUP160, NUP54, NUTM2A, NUTM2B, NUTM2D, NUTM2E, NUTM2F, NUTM2G, NXF1,
OAS2, OAT, OBSL1, OCIAD2, OGG1, OLIG1, OMA1, OMP, OPCML, OPTN, OR1J2, OR1J4, OR5K3, OR7E24, ORC3, ORMDL1, OS9, OSBPL9, OSER1, OSGEP, OSGEPL1, OSGIN1, OTUB1, OTUD5, OVOL1,
P4HB, P4HTM, PABPC4, PABPN1, PAIP1, PAIP2, PAK1IP1, PALM, PALS1, PAM, PAPLN, PAPOLA, PARK7, PARP3, PAWR, PBLD, PCBD1, PCBP2, PCCA, PCCB, PCDHA5, PCK1, PCK2, PCMT1, PCP4,
PCSK1N, PCYT2, PDCL3, PDE6D, PDHA1, PDHB, PDLIM2, PDLIM5, PDP2, PDSS1, PDZK1, PDZK1P1, PEBP1, PEMT, PEPD, PEX11B, PEX2, PEX7, PFDN5, PFKFB2, PGD, PGK1, PGM1, PGPEP1, PGRMC1,
PHAF1, PHB2, PHF3, PHLDB2, PHYHD1, PIBF1, PIGH, PIGV, PIK3C2G, PIP5K1B, PJA2, PKM, PKP4, PLA1A, PLA2R1, PLBD1, PLEKHG5, PLEKHJ1, PLGRKT, PLIN3, PLIN4, PLIN5, PLPP1, PLPP3, PLRG1,
PLSCR1, PLXNA2, PNLIPRP1, PNP, PODXL, POLDIP3, POLR2M, POLR3B, POMGNT1, PON2, POSTN, POT1, PPA2, PPCS, PPFIA1, PPFIBP2, PPIB, PPIC, PPID, PPIF, PPIG, PPM1B, PPM1G, PPP1CA, PPP1CC,
PPP1R8, PPP2CA, PPP2R3A, PPP2R3B, PPP2R5B, PPP3CB, PPP4C, PPT1, PPTC7, PPWD1, PQBP1, PRDX1, PRDX3, PRDX5, PRDX6, PRELID3B, PREP, PREPL, PRICKLE1, PRIMPOL, PRKAB1, PRKAR1A, PRKCSH, PRKD2, PRMT1,
PROM2, PRPF19, PRPF4, PRPSAP1, PRPSAP2, PRR13, PRR15, PRRG2, PSEN1, PSIP1, PSMA4, PSMA7, PSMB2, PSMB8, PSMC4, PSMD10, PSMD11, PSMD14, PSMD4, PSMG1, PSMG3, PTBP1, PTH1R, PTK6, PTMA,
PTN, PTP4A3, PTPN2, PTPN7, PTPRO, PUF60, PWP1, PXK, PXMP2, PYHIN1, PYROXD1, QRSL1, QTRT1, RAB10, RAB14, RAB17, RAB18, RAB1A, RAB24, RAB25, RAB29, RAB34, RAB4A, RAB5C, RAB5IF,
RABEPK, RABL2A, RABL2B, RABL6, RAD23B, RAF1, RALY, RANGAP1, RAP1GDS1, RASA4, RASA4B, RASSF5, RBBP5, RBBP6, RBBP7, RBBP8NL, RBFA, RBM15, RBM20, RBM25, RBM47, RBM5, RBMX, RBP4, RBPMS,
RCC1L, RCN2, RDH11, RDX, REEP6, REN, RENBP, REPIN1, RERG, RESF1, REXO2, RFC4, RGN, RGR, RGS1, RGS9, RHBDD1, RHBDD2, RHBG, RHCG, RHOB, RHOC, RHOT1, RIDA, RNASE1,
RNASEK, RNF10, RNF121, RNF128, RNF13, RNF135, RNF146, RNF170, RNF183, RNF186, ROCK1, RPA2, RPAP3, RPF1, RPL14, RPL3, RPL8, RPLP0, RPLP0P6, RPN1, RPN2, RPS4X, RPS6KA3, RPSA, RPSA2,
RPUSD3, RRAGC, RRAS, RRM2B, RRP7A, RRP7BP, RSU1, RTCA, RTCB, RTF2, RTN3, RTN4, RUNX2, RUVBL2, RWDD1, RWDD3, S100A1, S100A14, SAA1, SAA2, SAFB, SAFB2, SAG, SAMD1, SAMSN1,
SAR1B, SARAF, SAT1, SAT2, SAV1, SBDS, SCAF8, SCAMP3, SCARF2, SCCPDH, SCEL, SCN2B, SCP2, SCPEP1, SCRN1, SCRN2, SDC4, SDF4, SDHAF3, SDHB, SDHC, SDHD, SDR39U1, SDSL, SEC13,
SEC31A, SEH1L, SELENOF, SELENOP, SEMA3F, SEPHS1, SEPHS2, SERINC1, SERPINA1, SERPINA9, SF1, SF3B2, SFPQ, SFT2D1, SFXN2, SFXN4, SGK3, SGMS1, SH3BGRL, SH3GLB1, SH3YL1, SHISA3, SHMT1, SHMT2, SIGLEC6,
SIN3A, SIRAL1, SIX2, SKA2, SKIC3, SKIC8, SLBP, SLC13A1, SLC13A3, SLC15A4, SLC17A1, SLC17A3, SLC17A5, SLC1A5, SLC22A13, SLC22A2, SLC22A6, SLC22A8, SLC25A11, SLC25A16, SLC25A28, SLC25A3, SLC25A33, SLC25A35, SLC25A36,
SLC25A37, SLC25A39, SLC25A42, SLC25A5, SLC26A6, SLC27A2, SLC27A5, SLC2A2, SLC33A2, SLC34A1, SLC35A1, SLC35A3, SLC35A5, SLC35F5, SLC36A2, SLC43A2, SLC4A1, SLC4A4, SLC50A1, SLC5A10, SLC6A20, SLC6A9, SLC7A7, SLC8A1, SLCO1C1,
SLPI, SMAD4, SMAD6, SMARCD3, SMC3, SMDT1, SMIM11, SMIM14, SMIM15, SMIM19, SMIM24, SMIM29, SMN1, SMN2, SMNDC1, SMPD1, SMYD2, SNAPIN, SNRPN, SNURF, SNX1, SNX10, SNX2, SNX21, SNX3,
SNX4, SOX21, SOX9, SP140, SP140L, SPAG11A, SPAG11B, SPAG16, SPAG7, SPATA20, SPATS2L, SPCS1, SPEF2, SPG21, SPG7, SPIC, SPINT1, SPINT2, SPP1, SPPL2A, SPRYD7, SPSB3, SRBD1, SRGN, SRI,
SRPK3, SRSF1, SRSF5, SRSF8, SRSF9, SSBP2, SSPN, SSR2, SSTR2, ST18, ST3GAL4, ST7, STAG2, STAP1, STARD10, STARD13, STOML2, STON1, STON1-GTF2A1L, STRIP2, STX18, STX3, STX5, STX7, STXBP3,
STYXL1, SUCLA2, SUCLG1, SUCLG2, SUCNR1, SUDS3, SULT1A1, SULT1A2, SULT1A3, SULT1A4, SULT1C2, SULT1C3, SULT1C4, SUMF1, SUMO1, SUMO2, SUSD2, SYBU, SYN2, SYNE2, SYNGR4, SYPL1, SYT9, SZRD1, TACO1,
TACSTD2, TAF2, TAGLN, TAOK2, TATDN1, TATDN3, TAX1BP1, TBPL1, TBXA2R, TCEAL3, TCEAL5, TCEAL9, TCF21, TCOF1, TCP1, TDP2, TDRD6, TEAD3, TECR, TEN1, TFAM, TFB2M, TFDP2, TGDS, TGFB1,
THEM4, THEMIS2, THOC6, THUMPD2, THYN1, TIMM17A, TIMM17B, TIMM23, TIMM23B, TIMMDC1, TJP2, TLE2, TM2D3, TM4SF1, TM7SF2, TM9SF3, TMA16, TMBIM4, TMC4, TMCC1, TMCO1, TMED1, TMED6, TMEM106A, TMEM106B,
TMEM106C, TMEM115, TMEM116, TMEM126B, TMEM128, TMEM132E, TMEM14A, TMEM14B, TMEM14C, TMEM14DP, TMEM14EP, TMEM150A, TMEM165, TMEM174, TMEM176B, TMEM178A, TMEM230, TMEM243, TMEM33, TMEM38A, TMEM41A, TMEM42, TMEM45B, TMEM50A, TMEM50B,
TMEM59, TMEM65, TMEM68, TMEM87A, TMLHE, TMPRSS9, TMX4, TNC, TNFRSF12A, TNFRSF14, TNFSF10, TNFSF13, TNNC1, TOB1, TOM1L1, TOM1L2, TOMM20L, TOMM70, TOR1A, TP73, TPD52L1, TPD52L2, TPI1, TPM3, TPMT,
TPP1, TPPP3, TPTEP2-CSNK1E, TRA2B, TRAM1, TRAPPC11, TRAPPC5, TRAPPC6A, TREH, TRIM21, TRIM33, TRIM41, TRIM44, TRIP4, TROAP, TRPM3, TRPT1, TSC22D1, TSFM, TSG101, TSPAN3, TSPAN31, TSPAN6, TST, TUT4,
TXNDC12, TXNDC9, TXNIP, TXNL1, TYRO3, U2AF1, UBA2, UBA6, UBAC1, UBE2B, UBE2D1, UBE2D3, UBE2E2, UBE2E3, UBE2F, UBE2G1, UBE2I, UBE2J2, UBE2Q1, UBE2QL1, UBE2R2, UBQLN1, UCHL1, UCHL3, UCK1,
UGP2, UGT1A6, UGT2B10, UGT2B11, UGT2B15, UGT2B17, UGT2B28, UGT2B4, UGT2B7, UIMC1, UNC50, UPF2, UQCRC1, UQCRH, UQCRHL, URGCP, UROS, USP10, USP2, USP34, USP39, USP48, USP7, UTP4, UTP6,
UXT, VANGL2, VAPA, VBP1, VCP, VEPH1, VIPAS39, VPS29, VPS35L, VPS36, VPS37A, VPS45, VRK1, VSIR, VTN, WASHC2A, WASHC2C, WBP4, WDR18, WDR26, WDR47, WDR83OS, WFDC2, WIPI2, WSB1,
WWC1, WWOX, XPNPEP2, XRCC5, XRCC6, YBX1, YBX3, YEATS4, YIF1A, YIPF4, YIPF6, YLPM1, YTHDC1, YWHAB, YY1, ZC3H14, ZC3H15, ZC3HC1, ZFAND1, ZFAND2B, ZFYVE21, ZMPSTE24, ZNF148, ZNF24, ZNF276,
ZNF451, ZNF503, ZNF521, ZNF580, ZNF583, ZNF644, ZNF827, ZNG1A, ZNG1B, ZNG1C, ZNG1E, ZNG1F, ZNRF2, ZZZ3

Study: PMC3412851
